Gene set: MAPK8IP1
Species: Homo sapiens
Database: Enrichr library BioPlex 2017
Set type: proteins that physically interact with the named protein or belong to its complex
Resource: http://bioplex.hms.harvard.edu/

Genes (12):
ANK3 SETX ANK2 TTLL4 MAPK9 MAPK8 FEM1B HOXC8 TUBB3 MAPK8IP2 SENP5 MAPK8IP3
